# inositol-1-diphosphate-2,3,4,5,6-pentakisphosphate diphosphatase activity

Organism: Candida parapsilosis CDC317
Source: Gene Ontology annotations
Aspect: molecular function
Evidence codes: IEA electronic annotation

Catalysis of the reaction: 1-diphospho-1D-myo-inositol 2,3,4,5,6-pentakisphosphate + H2O = 1D-myo-inositol 1,2,3,4,5,6-hexakisphosphate + phosphate + 2 H+.

Genes annotated directly (1):
- CPAR2_407110 (uncharacterized protein): enables, IEA

Identifier: GO:0052843
Synonyms: inositol 1-diphosphate 2,3,4,5,6-pentakisphosphate 1-diphosphatase activity; inositol 1-pyrophosphate 2,3,4,5,6-pentakisphosphate 1-pyrophosphatase activity
Parent terms: is a inositol diphosphate pentakisphosphate diphosphatase activity
